Organism: Mus musculus
Source: Enrichr library MGI Mammalian Phenotype Level 4 2024
Set type: genes associated with a phenotype
Resource: http://www.informatics.jax.org/

Genes (97):
Abcd1 Abcd2 Acp2 Afg3l2 Aga Alg13 Als2 App Arsa Arsg Asah1 Aspa Atp13a2 Atp1a3 Atp2b1 Atrn Atxn3 Cacna1g Canx Cav1 Cers1 Clcn3 Clcn7 Cln3 Cln6
Cntf Cntnap2 Col4a1 Coq9 Dnai1 Drd2 Ebi3 Ercc2 Ercc6 Ercc8 Esr2 Fig4 Foxj1 Fshr Fuca1 Galc Gba1 Gjc2 Gnptab Gns Grn Hax1 Hfe Hgsnat Hprt1
Hsd17b4 Htt Impg2 Iqsec2 Kcnq3 Ltn1 Mapt Matr3 Mdga2 Mfsd8 Mgat5b Mgrn1 Mir592 Mrpl3 Psap Ndufs4 Nfe2l2 Npc1 Ntrk2 Pdcd6ip Pi4k2a Plp1 Ppt1 Prkab1 Prnp
Pten Rsph9 Scarb2 Scyl1 Slc19a3 Slc25a46 Slc33a1 Slc9a6 Sod1 Tardbp Tbc1d7 Trappc9 Trib2 Tspan2 Tubb4a Vac14 Vegfa Vps35 Wdr45 Wwox Zfp106 Zfyve26

Gene set: Astrocytosis MP:0003354
